NIH-3T3_cell
Homo sapiens, Enrichr library Jensen TISSUES

Set type: genes or proteins expressed in a tissue or cell type
Resource: http://tissues.jensenlab.org/

Genes (109):
- MYC (MYC proto-oncogene, bHLH transcription factor)
- MCF2 (MCF.2 cell line derived transforming sequence)
- RHOA (ras homolog family member A)
- CAV1 (caveolin 1)
- FYN (FYN proto-oncogene, Src family tyrosine kinase)
- HSPA4 (heat shock protein family A (Hsp70) member 4)
- ERBB2 (erb-b2 receptor tyrosine kinase 2)
- PDGFA (platelet derived growth factor subunit A)
- GAS1 (growth arrest specific 1)
- LGALS4 (galectin 4)
- TSG101 (tumor susceptibility 101)
- HRAS (HRas proto-oncogene, GTPase)
- RAF1 (Raf-1 proto-oncogene, serine/threonine kinase)
- ALB (albumin)
- GRB2 (growth factor receptor bound protein 2)
- HPGDS (hematopoietic prostaglandin D synthase)
- KNG1 (kininogen 1)
- CLNS1A (chloride nucleotide-sensitive channel 1A)
- JUN (Jun proto-oncogene, AP-1 transcription factor subunit)
- RAP2B (RAP2B, member of RAS oncogene family)
- EWSR1 (EWS RNA binding protein 1)
- NPM1 (nucleophosmin 1)
- EIF4E (eukaryotic translation initiation factor 4E)
- PDGFB (platelet derived growth factor subunit B)
- SHC1 (SHC adaptor protein 1)
- CDK4 (cyclin dependent kinase 4)
- EMB (embigin)
- IGF1R (insulin like growth factor 1 receptor)
- PITPNB (phosphatidylinositol transfer protein beta)
- CDKN1A (cyclin dependent kinase inhibitor 1A)
- RAPGEF1 (Rap guanine nucleotide exchange factor 1)
- ACP1 (acid phosphatase 1)
- SRC (SRC proto-oncogene, non-receptor tyrosine kinase)
- NTRK1 (neurotrophic receptor tyrosine kinase 1)
- EGFR (epidermal growth factor receptor)
- DHFR (dihydrofolate reductase)
- TRAF3 (TNF receptor associated factor 3)
- EGF (epidermal growth factor)
- NMBR (neuromedin B receptor)
- MAP2K7 (mitogen-activated protein kinase kinase 7)
- PSMC6 (proteasome 26S subunit, ATPase 6)
- INS (insulin)
- CCND1 (cyclin D1)
- CBL (Cbl proto-oncogene)
- JAK2 (Janus kinase 2)
- KRAS (KRas proto-oncogene, GTPase)
- CDK2 (cyclin dependent kinase 2)
- RHOB (ras homolog family member B)
- CSK (C-terminal Src kinase)
- GRP (gastrin releasing peptide)
- TNF (tumor necrosis factor)
- AKT1 (AKT serine/threonine kinase 1)
- RET (ret proto-oncogene)
- PTPA (protein phosphatase 2 phosphatase activator)
- BMAL1 (basic helix-loop-helix ARNT like 1)
- EGR1 (early growth response 1)
- MAP2K1 (mitogen-activated protein kinase kinase 1)
- ARF3 (ARF GTPase 3)
- RRAS2 (RAS related 2)
- GOLGA5 (golgin A5)
- CEBPA (CCAAT enhancer binding protein alpha)
- ODC1 (ornithine decarboxylase 1)
- NRAS (NRAS proto-oncogene, GTPase)
- IGF1 (insulin like growth factor 1)
- XK (X-linked Kx blood group antigen, Kell and VPS13A binding protein)
- CTSL (cathepsin L)
- ARAF (A-Raf proto-oncogene, serine/threonine kinase)
- FGF2 (fibroblast growth factor 2)
- CRK (CRK proto-oncogene, adaptor protein)
- CSF1R (colony stimulating factor 1 receptor)
- MDM2 (MDM2 proto-oncogene)
- KRT3 (keratin 3)
- ERVW-1 (endogenous retrovirus group W member 1, envelope)
- NMB (neuromedin B)
- PLEK (pleckstrin)
- FES (FES proto-oncogene, tyrosine kinase)
- TP53 (tumor protein p53)
- CDKN1B (cyclin dependent kinase inhibitor 1B)
- PPARG (peroxisome proliferator activated receptor gamma)
- NGF (nerve growth factor)
- MAPK8 (mitogen-activated protein kinase 8)
- MAPK3 (mitogen-activated protein kinase 3)
- CDC42 (cell division cycle 42)
- FGF13 (fibroblast growth factor 13)
- STAT3 (signal transducer and activator of transcription 3)
- NCK1 (NCK adaptor protein 1)
- SLC2A4 (solute carrier family 2 member 4)
- FGF4 (fibroblast growth factor 4)
- TGFB1 (transforming growth factor beta 1)
- SRF (serum response factor)
- CSF1 (colony stimulating factor 1)
- RALGDS (ral guanine nucleotide dissociation stimulator)
- FGF1 (fibroblast growth factor 1)
- MAPK1 (mitogen-activated protein kinase 1)
- ABL1 (ABL proto-oncogene 1, non-receptor tyrosine kinase)
- RALA (RAS like proto-oncogene A)
- RBL1 (RB transcriptional corepressor like 1)
- VAV1 (vav guanine nucleotide exchange factor 1)
- CEBPD (CCAAT enhancer binding protein delta)
- IRS1 (insulin receptor substrate 1)
- VCL (vinculin)
- RAP1A (RAP1A, member of RAS oncogene family)
- FOS (Fos proto-oncogene, AP-1 transcription factor subunit)
- PDE12 (phosphodiesterase 12)
- ETS2 (ETS proto-oncogene 2, transcription factor)
- CEBPB (CCAAT enhancer binding protein beta)
- IL3 (interleukin 3)
- PLCG1 (phospholipase C gamma 1)
- MYOD1 (myogenic differentiation 1)
